Organism: Canis lupus familiaris
Source: Gene Ontology annotations
Aspect: molecular function
Evidence codes: IBA biological aspect of ancestor; IEA electronic annotation

Genes annotated directly (1):
- SLC1A4 (solute carrier family 1 member 4): enables, IBA; IEA

GO term: L-threonine transmembrane transporter activity
Enables the transfer of L-threonine from one side of a membrane to the other. L-threonine is (2R*,3S*)-2-amino-3-hydroxybutanoic acid.
Identifier: GO:0015195
Parent terms: is a neutral L-amino acid transmembrane transporter activity; is a L-amino acid transmembrane transporter activity
